Organism: Mus musculus
Source: RegNetwork

Targets (12):
Rb1, Pparg, Cers2, Saa3, Scgb1a1, Fancd2, Ncoa3, Il10, Zfp277, Gtf2f1, C3, Ptgs2

Regulator: Cebpd (CCAAT/enhancer binding protein delta)
